Organism: Homo sapiens
Source: Harmonizome dataset HMDB Metabolites of Enzymes
Set type: metabolite
Association: protein-metabolite associations by manual literature curation
Measurement: association by literature curation

Genes (34):
- LIPC (lipase C, hepatic type)
- APOB (apolipoprotein B)
- CPT1B (carnitine palmitoyltransferase 1B)
- CEL (carboxyl ester lipase)
- APOA1 (apolipoprotein A1)
- LIPF (lipase F, gastric type)
- LIPA (lipase A, lysosomal acid type)
- LIPE (lipase E, hormone sensitive type)
- CES1 (carboxylesterase 1)
- LPL (lipoprotein lipase)
- PLB1 (phospholipase B1)
- SLC27A1 (solute carrier family 27 member 1)
- PNLIPRP2 (pancreatic lipase related protein 2 (gene/pseudogene))
- P4HB (prolyl 4-hydroxylase subunit beta)
- DGAT1 (diacylglycerol O-acyltransferase 1)
- CPT2 (carnitine palmitoyltransferase 2)
- APOC3 (apolipoprotein C3)
- CD36 (CD36 molecule (CD36 blood group))
- PNPLA3 (patatin like domain 3, 1-acylglycerol-3-phosphate O-acyltransferase)
- MOGAT3 (monoacylglycerol O-acyltransferase 3)
- PNLIPRP1 (pancreatic lipase related protein 1)
- MGLL (monoglyceride lipase)
- LIPG (lipase G, endothelial type)
- CETP (cholesteryl ester transfer protein)
- CPT1A (carnitine palmitoyltransferase 1A)
- MOGAT1 (monoacylglycerol O-acyltransferase 1)
- APOA5 (apolipoprotein A5)
- DGAT2 (diacylglycerol O-acyltransferase 2)
- APOA4 (apolipoprotein A4)
- APOE (apolipoprotein E)
- PNPLA4 (patatin like domain 4, phospholipase and triacylglycerol lipase)
- PNLIP (pancreatic lipase)
- MTTP (microsomal triglyceride transfer protein)
- MOGAT2 (monoacylglycerol O-acyltransferase 2)

Set: TG(22:4(7Z,10Z,13Z,16Z)/15:0/20:5(5Z,8Z,11Z,14Z,17Z))
Link: http://www.hmdb.ca/metabolites/HMDB54654
